Organism: Homo sapiens
Source: Human Reference Atlas ASCT+B tables
Organ: allen brain
References: Siletti, Kimberly et al. 2022. "Transcriptomic diversity of cell types across the adult human brain." bioRxiv. https://doi.org/10.1101/2022.10.12.511898; https://doi.org/10.1101/2022.10.12.511898

Gene markers (3):
PCSK6, MKX, ISL1

Cell type: MSN_220, allen brain
Located in: amygdaloid complex
